Organism: Mus musculus
Source: miEAA, GO Annotations indirect mature

microRNAs (13):
mmu-miR-34b-5p, mmu-miR-26a-5p, mmu-miR-343, mmu-miR-3064-5p, mmu-miR-760-3p, mmu-miR-26b-5p, mmu-miR-1930-5p, mmu-miR-1896, mmu-miR-3085-3p, mmu-miR-149-5p, mmu-miR-3473c, mmu-miR-155-5p, mmu-miR-7b-5p

microRNA set: positive regulation of viral life cycle (GO:1903902)
